cell trailing edge
Dictyostelium discoideum, Gene Ontology annotations

The area of a motile cell opposite to the direction of movement.

Identifier: GO:0031254
Synonyms: back of cell; trailing edge
Parent terms: is a cellular anatomical structure
Child terms with annotated genes: uropod (5); cell trailing edge membrane (5)
Aspect: cellular component
Evidence codes: IDA direct assay; IEA electronic annotation

Genes annotated directly (20):
- acaA (adenylate cyclase): is active in, IDA (existence overlaps chemotaxis to cAMP) PMID:29618632 | located in, IDA PMID:16267269
- cbpA (calcium-binding protein): located in, IDA PMID:10896781
- ctxA (actin binding protein): is active in, IDA (existence overlaps chemotaxis to cAMP) PMID:8752217 | located in, IDA PMID:26415699; IEA
- ctxB (cortexillin II): is active in, IDA (existence overlaps chemotaxis to cAMP) PMID:8752217 | located in, IDA PMID:26415699; IEA
- DDB_G0271806 (RapGAP/RanGAP domain-containing protein): located in, IDA (existence overlaps cell migration) PMID:20547830
- DDB_G0271812 (hypothetical protein): is active in, IDA PMID:37010470
- DDB_G0282055 (C2 domain-containing protein): located in, IDA PMID:30194235
- forA (actin binding protein): located in, IDA PMID:26415699
- forE (actin binding protein): part of, IDA PMID:30808751
- forH (actin binding protein): part of, IDA PMID:30808751
- gapA (IQGAP-related protein): located in, IDA PMID:26415699; IEA
- mhcA (myosin II heavy chain): is active in, IDA PMID:22114350
- pakA (PAKA subfamily protein kinase): located in, IDA (existence overlaps cell migration) PMID:12952073
- pakD (PAKA subfamily protein kinase): located in, IDA PMID:24797076
- pten (3-phosphatidylinositol 3-phosphatase): is active in, IDA PMID:19011688 | located in, IDA PMID:16900100
- rac1A (Rho GTPase): located in, IDA (existence overlaps cell migration) PMID:22302991
- racE (Rho GTPase): part of, IDA PMID:30808751
- rgaA (IQGAP-related protein): located in, IDA PMID:22302991; IEA
- talA (hypothetical protein): located in, IDA (existence overlaps cell migration) PMID:22826231
- wasA (Wiscott-Aldrich syndrome protein): located in, IDA PMID:37010470

Further genes annotated to more specific terms (3):
- DDB_G0277777 (hypothetical protein)
- DDB_G0284337 (hypothetical protein)
- gxcM (DH domain-containing protein)
